# GLI1 (GLI family zinc finger 1)

Organism: Homo sapiens
Source: ChEA3 tissue library, urinary
Content: genes co-expressed with the factor in samples of this tissue

Co-expressed genes (300):
SLC26A10P HIC1 TBX22 ADAMTS10 PKDCC GDNF SCARF2 COL9A3 PCOLCE DPP6 NFATC4 GNG8 PLEKHG2 ADAMTS7 CD248 GFRA2 RTL5 LRRC4B RNF122 FBXL7 DLG4 PLEKHA4 SMARCD3 MFAP2 FOXC2
OLFML3 NAB2 EMILIN1 IL11RA SAMD11 MEIS1 SSBP3 MEIS2 PRRT2 GABRR1 SEPTIN5 CLIP3 CACNA1G PCDHGC3 ZNF423 NR2F1 ADGRL1 ROR1 NLGN2 SMO ST6GALNAC4P1 TEAD2 ERF GPR173 JUND
DACT1 SYNGAP1 MTND6P25 TSPYL2 ALDH1A2 MEIS3 COL21A1 MAGED4B ARID5A AGER ISLR HEPH LRRC4C INAFM1 SSBP4 FNDC5 ADGRA2 BOC COL26A1 AC108448.2 GABBR1 MEX3A TBKBP1 FGD1 LCAT
GP1BB FBN3 DTX3 HOXC4 FST B4GALNT4 AC009336.19 GLI2 DCHS1 CCN4 HOXD10 DMPK DAAM2 HOXD4 EVL NCAM1 AFF3 USP42 CCDC102A OXER1 RARA WDR86 GPC3 SEMA6C NR2F2
RP11-192B18.1 BRSK1 LAG3 TCF7L1 ZNF362 PTK7 SPACA6 ATAT1 PTMS NPAS4 NPIPP1 ARHGEF40 NPR2 FOXP4 KCNAB3 EFNB3 HOXD11 NXF1 RP11-1212A22.4 PTOV1 IKZF4 TRO MDK COL6A2 ZBTB46
NPW NCKAP5L SCNN1D RFX1 EFEMP2 FAM156B NREP AC138969.4 MATCAP1 PIANP C20orf96 SERPINH1 CBLN2 MEST LEF1 SHISA3 SEMA4C TRIL HOXC10 ROR2 TGIF2 GATA5 MEF2B RP11-793H13.10 EBF4
HSPA12B NAALAD2 PEG3 AC005776.1 CNTFR ATN1 INPPL1 CDH9 ZNF618 HOXC6 DPYSL4 NPIPA1 EFS CERKL ZNF135 TLE1 FHL3 TRIM45 PLCG1 PCDHB15 FGFR1 AMPH PCGF2 NOVA1 HIF3A
MAGED2 CLASRP EGFL8 SIX5 IER5L CH17-5A7.1 PRSS50 ARHGAP33 FZD1 ITGA9 CCDC8 PI4KAP2 PCBP4 LAMC3 IL17RD ATP8A2 NRXN2 TGFB1I1 HOXC5 GNB3 HOXD9 MOXD1 PKMP3 PDLIM7 ZNF467
LRCH4 CXCL12 TEAD3 DBN1 PLA2G4B KANK4 IP6K2 CPXM1 PDGFRB EVA1B ZCCHC3 AGTR2 TENM4 ST6GAL2 ZNF300 CEP164 CEACAM19 PCED1A PBX2 FAM193B FAM171A2 CNIH2 CNN2 RAB34 SOBP
MYH10 GPX7 AL513523.1 AL513523.2 CDC42EP5 APCDD1L PABPN1 HOXA5 RP1-90J20.10 RP11-281O15.7 CYP27C1 NYNRIN MTND1P33 RP11-129O7.2 APBB3 CNTN5 MRPS21P7 ZSCAN18 GPSM1 SLC22A17 RP11-325O24.5 PER1 AKAP8L CROCC PRDM11
ADAM33 SCX UNK OLFML1 TSC2 ADAMTS15 LTBP3 NFATC1 NTRK3 ID3 DNMT3A GRIK5 MXRA8 RP11-631M6.2 CLIP2 COL6A1 RP11-404J24.1 TTC28 CNTROB CPAMD8 SHC2 BTNL2 RNF144A FZD2 WT1
ELFN1 H2BW2 PPP1R15A WHRN ROBO2 PACS2 RP11-2H8.4 TMEM200B H1-10 ATXN7L2 CXCR5 CACNB3 CDH20 WASH2P GIGYF1 SELENOV C1orf198 LTBP4 RP11-231C14.4 ING1 CNTNAP2 CENPT CFAP251 RSPO3 EBF1
